Organism: Homo sapiens
Source: Human Phenotype Ontology gene annotations

Genes with this phenotype in their diseases (2):
- KARS1 (lysyl-tRNA synthetase 1): leukoencephalopathy, progressive, infantile-onset, with or without deafness (OMIM:619147, 1/1)
- NGLY1 (N-glycanase 1): Alacrimia-choreoathetosis-liver dysfunction syndrome (ORPHA:404454, frequent)

Phenotype: Decreased CSF biopterin level
Concentration of biopterin in the cerebrospinal fluid (CSF) below the lower limit of normal.
Identifier: HP:0040209
Synonyms: Decreased cerebrospinal fluid biopterin level
Parent terms: is a Abnormal CSF pterin concentration
